retinal pigment epithelium development
Macaca mulatta, Gene Ontology annotations

The progression of the retinal pigment epithelium over time, from its initial formation to the mature structure. The retinal pigment epithelium is the melanin-containing layer of cells between the retina and the choroid that absorbs scattered and reflected light and removes waste products produced by the photoreceptor cells.

Identifier: GO:0003406
Parent terms: is a epithelium development; part of retina development in camera-type eye
Aspect: biological process
Evidence codes: IBA biological aspect of ancestor; IEA electronic annotation

Genes annotated directly (4):
- CLDN3 (claudin 3): involved in, IEA
- CLDN19 (claudin 19): involved in, IBA; IEA
- TBC1D32 (TBC1 domain family member 32): involved in, IEA
- MED1 (mediator complex subunit 1): involved in, IEA
